Organism: Drosophila melanogaster
Source: Gene Ontology annotations
Aspect: biological process
Evidence codes: IBA biological aspect of ancestor

Genes annotated directly (1):
- CG4230 (uncharacterized protein): involved in, IBA

GO term: granulocyte colony-stimulating factor signaling pathway
The series of molecular signals initiated by the binding of the cytokine granulocyte colony-stimulating factor (G-CSF) to its receptor on the surface of a target cell, and ending with the regulation of a downstream cellular process, e.g. transcription. G-CSF binds to the receptor (CSF3R).
Identifier: GO:0038158
Synonyms: CSF3 signaling pathway; G-CSF receptor signaling pathway; G-CSF signaling pathway; granulocyte colony-stimulating factor receptor signaling pathway
Parent terms: is a cytokine-mediated signaling pathway
